Organism: Homo sapiens
Source: DisGeNET, all sources
Class: Laboratory Procedure

Score 0.1 to 0.3 (32):
- ABO (ABO, alpha 1-3-N-acetylgalactosaminyltransferase and alpha 1-3-galactosyltransferase)
- ACADM (acyl-CoA dehydrogenase medium chain)
- AQP9 (aquaporin 9)
- CPS1 (carbamoyl-phosphate synthase 1)
- ERBB4 (erb-b2 receptor tyrosine kinase 4)
- FGG (fibrinogen gamma chain)
- NIPSNAP2 (nipsnap homolog 2)
- GLDC (glycine decarboxylase)
- GRK6 (G protein-coupled receptor kinase 6)
- KLKB1 (kallikrein B1)
- KPNB1 (karyopherin subunit beta 1)
- PSPH (phosphoserine phosphatase)
- PTPRD (protein tyrosine phosphatase receptor type D)
- SLC22A3 (solute carrier family 22 member 3)
- ALDH1A2 (aldehyde dehydrogenase 1 family member A2)
- ALDH1L1 (aldehyde dehydrogenase 1 family member L1)
- MAST3 (microtubule associated serine/threonine kinase 3)
- PHGDH (phosphoglycerate dehydrogenase)
- GLS2 (glutaminase 2)
- TUBGCP4 (tubulin gamma complex component 4)
- ARL15 (ARF like GTPase 15)
- ADGRV1 (adhesion G protein-coupled receptor V1)
- PKD1L2 (polycystin 1 like 2 (gene/pseudogene))
- UHRF2 (ubiquitin like with PHD and ring finger domains 2)
- REEP3 (receptor accessory protein 3)
- SPRYD4 (SPRY domain containing 4)
- UNC80 (unc-80 subunit of NALCN channel complex)
- CARINH (colitis associated IRF1 antisense regulator of intestinal homeostasis)
- ENPP7P4 (ectonucleotide pyrophosphatase/phosphodiesterase 7 pseudogene 4)
- LINC02614 (long independently transcribed non-coding RNA 2614)
- LINC02863 (long independently transcribed non-coding RNA 2863)
- LANCL1-AS1 (LANCL1 antisense RNA 1)

Disease: Glycine measurement
UMLS: C0523677
